Organism: Homo sapiens
Source: miEAA, GO Annotations indirect mature

microRNAs (23):
- hsa-miR-1-3p
- hsa-miR-10b-3p
- hsa-miR-125b-5p
- hsa-miR-141-3p
- hsa-miR-186-5p
- hsa-miR-196a-5p
- hsa-miR-19b-1-5p
- hsa-miR-200a-3p
- hsa-miR-331-3p
- hsa-miR-3934-3p
- hsa-miR-4330
- hsa-miR-455-3p
- hsa-miR-4760-5p
- hsa-miR-4775
- hsa-miR-548c-3p
- hsa-miR-577
- hsa-miR-590-3p
- hsa-miR-615-3p
- hsa-miR-6757-3p
- hsa-miR-8061
- hsa-miR-9-5p
- hsa-miR-92a-3p
- hsa-miR-93-5p

microRNA set: branching morphogenesis of a nerve (GO:0048755)
